Kinase: TESK1 (testis associated actin remodelling kinase 1)
Organism: Homo sapiens
Source: KEA3, prePPI library
Content: binding partners predicted by PrePPI

Interacting proteins (208):
TSSK2, MAPKAPK2, STK11, TRIB2, MAP3K14, OXSR1, OBSCN, LIMK1, PLEKHO2, CDK11A, CSNK2A2, PHKG1, PHKG2, PRAG1, PKN3, LIMK2, MARK3, BRSK2, DEDD, PAK6, NRBP2, CAMK1, SPRY4, SPEG, MAPKAPK5,
STK38L, MINK1, PNCK, CDK8, CILK1, TSG101, PDPK1, SPRED3, GSK3B, CCNA1, YWHAB, GNB2, NIM1K, GRK4, MAST4, SPRED1, AAK1, PKN1, STK39, NPR2, NEK11, MAP3K3, TSSK3, EIF2AK1, MAK,
ULK2, CAMK1D, MAP3K12, PIK3R4, PRKD2, MKNK1, MAST3, DSTYK, GNA11, GRK2, MKNK2, PRKG1, CSNK1D, AKT2, AKT1, PIM1, PEAK1, MYO3B, RIPK3, CCND3, ILK, MAP3K4, MAP2K5, PRKCG, TRIO,
TSSK1B, PRKAR2A, DYRK1A, CDK9, PTK2B, PAK2, CCNB1, PRKCA, HSP90AB1, CDC42BPB, RPS6KB2, GRK6, CDK14, DCLK3, NF2, GNB1, STK10, PRKAR1B, PRKACG, PRKCE, ACVR1, STK38, WDR33, ULK3, NEK3,
TSSK4, GSK3A, MASTL, MAP4K2, PTK6, ROCK1, CCNI, CFL1, EPHA1, TESK1, MAST2, PRKACA, CAMKK1, PFKL, MAP3K11, CSNK1G2, TSSK6, IRAK1, CDC42BPA, PSKH1, MARK2, CDK10, PDGFRB, LRRK1, MAPK12,
AKT3, STK35, STK17A, NUAK1, ABCB4, HSF1, DAPK3, HSP90AA1, HIPK2, CDK20, PLK3, KALRN, LMTK1, TAOK2, MAP3K2, MARK4, ULK1, STK36, BRSK1, CCND1, RPS6KA2, PINK1, STRADA, SPRY3, CDK16,
PRKCH, MAP3K6, SPRY2, CAMKK2, DYRK1B, RPS6KL1, PRKX, WNK2, PRKCD, CSNK1A1L, IRAK2, SPRED2, SCYL1, DDR2, SPRY1, YY1, STK40, DCLK2, PRKCZ, STK32C, SIK1, NRBP1, PRKAG1, PRKCQ, SHC1,
EPHB6, CDK4, PRKAR2B, HOMER3, GRK5, PAK4, NEK9, CDKL2, ARAF, RPS6KB1, SBK1, PSKH2, PHETA1, STRADB, IKBKE, MAP4K1, PLK5, NEK8, SCYL2, MAP2K7, MADD, PRKD3, DMPK, SIK2, SIK3,
STK25, MAST1, TRIB1, ADRM1, LATS2, RPS6KA4, PRKACB, PRKD1
